Organism: Homo sapiens
Source: ChEA3 tissue library, cervix
Content: genes co-expressed with the factor in samples of this tissue

Co-expressed genes (300):
PPOX, DRC4, WHRN, FCHSD1, LENG8, ZNF76, SMG5, SLC39A7, GPR108, ULK3, SARS2, TAFAZZIN, PARP3, FKBP10, CLSTN3, GTF2H4, TMEM120A, RASSF1, UBE2O, FAM193B, NPRL2, MOGS, TMEM94, ZMYM3, CDK18,
AGER, TSSK3, SLC29A1, ADAM15, MATCAP1, SH3GL1P3, UNC119, CCS, TMEM214, PPT2, FHIP2B, CENPT, GORASP1, USP21, CNTROB, MLLT6, HMGXB3, ATG9A, POFUT2, VARS2, HOXD9, ACTR1B, OGFR, MSTO2P, CLK2,
ANO8, RETSAT, INO80E, QRICH1, HSF4, RP11-430K21.2, SCAP, CRELD1, CRTC2, DPAGT1, PRRT1, TSEN54, AGAP3, CSK, CEP164, ACADVL, TMEM63B, PREB, PAQR6, DCST2, GCGR, ASIC3, SLC25A28, GTF3C2, B9D1,
SNORC, HOXB5, ATAT1, REEP4, ZNF692, STARD3, CHKB, TAOK2, CBX2, RGL3, FHIP1B, OSBPL7, DHRS13, REPIN1, USP35, GDI1, NLGN2, HCN3, BEGAIN, FAM229A, TBC1D3P5, DAZAP1, VAMP1, THOP1, RSAD1,
ABCA2, NAA80, LDLRAD2, FLYWCH1, CTSA, AKAP8L, IP6K2, USP20, TNNI3, SEMA3B, SNRNP70, PIGS, ESPNP, SYNGAP1, HDAC7, PLXNB2, FBXO41, CDH24, NAXD, GHDC, ALG3, PODXL, PLOD1, TJAP1, STRADA,
LGALS3BP, BAP1, CPT1B, WDR6, PCED1A, SGSM3, TCAP, LEMD2, CRYBB3, SRRM2, NAGLU, ZNF592, CNNM3, ANKRD13B, PEX5, RP13-104F24.3, ARFGAP1, ATG4B, TNFSF9, TPCN1, NLRX1, SOX12, ZMIZ2, HYOU1, ENGASE,
ZNF384, PRKRIP1, P4HB, SEMA6C, DGKD, CUL7, MAPK11, SCRN2, GABBR1, DENND4B, LPCAT3, NCSTN, DNAAF3, CDCA3, MED24, ANKRD52, TNK2, AUP1, MAN1B1, INPPL1, PIP4P1, KAT2A, MINK1, NOD1, STK25,
NOL3, FGFR4, PSRC1, CYP2D6, PRRC2A, PYGO2, TMEM132A, TMEM198B, LDB1, SLC38A12, TMEM9, PPP5C, NUP85, PPT2-EGFL8, PPIP5K1, EPOR, FXR2, TAB1, TMEM259, CYP2D7, ATP6AP1, UCN, FAM131C, G6PC3, ABCF3,
EFNA3, ATF6B, RP4-730K3.3, PGAP3, CDK10, FAAH, GGA3, STK11IP, IL27RA, UNK, MAP2K7, ADAMTSL5, SKIC2, RING1, HYAL2, HSD17B1P1, MADD, SLC35B2, MRPS18AP1, CCER2, LPAR2, EPS8L2, ATN1, MST1R, GSTT2B,
SLC41A1, STIMATE-MUSTN1, DHRS11, VSIG10L, ATP13A1, TBC1D9B, MAPRE3, SREBF1, KLC4, ACIN1, DNM2, CD151, SLC26A6, CSNK1G2, GTPBP6, RAP1GAP, INTS4P1, CC2D1A, DCAF1, TMED9, STAT6, ATP2A1, PIAS4, NPHP4, CD276,
E2F1, IQSEC2, USP19, DCAF8, ADCY3, MBOAT7, TMEM115, KMT5C, KIF18B, ZDHHC3, RNF44, KIFC1, GMPPA, AC004985.12, CCDC137, ADCY6, ADM5, RBP5, DPH2, LPCAT4, KMT2B, FAM167B, SLC5A6, NUMBL, ROGDI,
CDK5RAP3, CTIF, LTBP3, MTCH1, SCAMP3, WDR46, BSG, SMIM45, DLG4, SETD1A, UNC5CL, STK36, PTPN23, IP6K1, SH3BP5L, USP5, RP4-816N1.8, NRBP2, TMEM198, TMEM147, KIFC2, PLD2, SCARB1, IQGAP3, SAXO4

Transcription factor: RXRB (retinoid X receptor beta)
